# Anal sphincter dysplasia

Organism: Homo sapiens
Source: Enrichr library Rare Diseases AutoRIF Gene Lists
Set type: genes associated with a disease
Resource: https://amp.pharm.mssm.edu/geneshot/

Genes (33):
- ACD (ACD shelterin complex subunit and telomerase recruitment factor)
- ACTA2 (actin alpha 2, smooth muscle)
- APC (APC regulator of Wnt signaling pathway)
- BAX (BCL2 associated X, apoptosis regulator)
- BMP4 (bone morphogenetic protein 4)
- CD34 (CD34 molecule)
- CD4 (CD4 molecule)
- CD68 (CD68 molecule)
- CDKN2A (cyclin dependent kinase inhibitor 2A)
- CIC (capicua transcriptional repressor)
- DBP (D-box binding PAR bZIP transcription factor)
- ESD (esterase D)
- FAP (fibroblast activation protein alpha)
- FOXF1 (forkhead box F1)
- FREM1 (FRAS1 related extracellular matrix 1)
- HGD (homogentisate 1,2-dioxygenase)
- IDS (iduronate 2-sulfatase)
- ITCH (itchy E3 ubiquitin protein ligase)
- KIT (KIT proto-oncogene, receptor tyrosine kinase)
- MKI67 (marker of proliferation Ki-67)
- MLANA (melan-A)
- MSC (musculin)
- MVD (mevalonate diphosphate decarboxylase)
- NOTO (notochord homeobox)
- PGP (phosphoglycolate phosphatase)
- PTER (phosphotriesterase related)
- REN (renin)
- SARS1 (seryl-tRNA synthetase 1)
- SHH (sonic hedgehog signaling molecule)
- STH (saitohin)
- TEF (TEF transcription factor, PAR bZIP family member)
- TP63 (tumor protein p63)
- UCHL1 (ubiquitin C-terminal hydrolase L1)
